# mRNA cleavage involved in mRNA processing (GO:0098787)

Organism: Caenorhabditis elegans
Source: WormEnrichr library Coexpression Predicted GO Biological Process 2018
Set type: genes predicted for the term from their co-expression with genes already linked to it

Genes (109):
acin-1, apc-11, arx-7, B0336.13, bir-1, bub-3, bud-31, cdl-1, cec-4, ceh-21, cfim-1, chaf-1, cic-1, cir-1, cks-1, crn-1, csc-1, csn-5, cup-2, cyb-1, dpff-1, dpy-30, dscc-1, dss-1, dxbp-1,
efl-1, eme-1, F22B5.10, F33H2.3, F49C12.11, F53E10.6, fndc-1, frg-1, gut-2, hel-1, his-72, hpl-2, kbp-2, kin-10, knl-3, leo-1, let-49, lin-37, lin-53, lmtr-2, lsm-1, lsm-4, lsm-5, mdt-18, mdt-19,
mis-12, mog-3, mrg-1, npp-18, pcn-1, pdr-1, pen-2, pmlr-1, pold-2, popl-4, pqbp-1.1, prp-40, ran-1, rbx-1, repo-1, rfc-2, rfc-3, rnp-2, rnp-3, rnp-4, rnp-5, rnp-7, rpa-2, rpb-7, rsp-2,
rsp-3, rsp-4, rsp-6, rsp-8, sap-49, sas-6, sex-1, sftb-6, sld-5, smo-1, smu-2, snfc-5, snr-3, snr-5, snr-6, snrp-3, snu-13, sut-6, swan-1, T07F8.4, T19H12.2, taf-10, taf-6.1, tba-1, tdp-1,
tipn-1, top-1, ubc-18, ubh-2, unc-61, ung-1, vps-72, Y48A6B.3, ZK973.9
